# spot adherens junction (GO:0005914)

Organism: Homo sapiens
Source: miEAA, GO Annotations indirect mature

microRNAs (2):
- hsa-miR-335-5p
- hsa-miR-124-3p
